hypogonadotropic hypogonadism 1 with or without anosmia
Homo sapiens, Alliance of Genome Resources disease annotations

A hypogonadotropic hypogonadism that has material basis in mutation in the KAL1 gene on chromosome Xp22.3, sometimes in association with mutation in another gene.

Identifier: DOID:0090094
Synonyms: ANOS1-RELATED CONDITION; HH1; hypogonadotropic hypogonadism 1 with or without anosmia (Kallmann syndrome 1); KAL1; Kallmann syndrome 1; Kallmann syndrome type 1, X-linked
Parent terms: is a X-linked recessive disease; is a Kallmann syndrome
Evidence codes: IAGP association of genotype and phenotype

Associated genes (1):
- ANOS1 (anosmin 1): implicated, IAGP
